GO term: regulation of apoptotic process
Species: Gallus gallus
Database: Gene Ontology annotations
Description: Any process that modulates the occurrence or rate of cell death by apoptotic process.
Identifier: GO:0042981
Parent terms: is a regulation of programmed cell death
Regulates: regulates apoptotic process
Child terms with annotated genes: regulation of muscle cell apoptotic process (20); regulation of myeloid cell apoptotic process (7); regulation of glial cell apoptotic process (5); positive regulation of apoptotic process (213); negative regulation of apoptotic process (334); regulation of neuron apoptotic process (70); regulation of apoptosis involved in tissue homeostasis (2); regulation of apoptotic process in bone marrow cell (1); regulation of epithelial cell apoptotic process (10); regulation of fat cell apoptotic process (1); regulation of apoptotic process involved in development (2); regulation of leukocyte apoptotic process (21); regulation of anoikis (14); regulation of fibroblast apoptotic process (4); regulation of endothelial cell apoptotic process (24); regulation of mesenchymal cell apoptotic process (1); regulation of apoptotic signaling pathway (146)
Aspect: biological process
Further genes annotated only to more specific terms: 477
Evidence codes: IBA biological aspect of ancestor; IEA electronic annotation; ISS sequence or structural similarity

Genes annotated directly (5):
- TGM2 (transglutaminase 2): involved in, IEA; ISS
- DDX42 (DEAD-box helicase 42): involved in, IEA; ISS
- C26H6ORF222 (chromosome 26 open reading frame, human C6orf222): involved in, IEA; IBA
- RCJMB04_12m8: involved in, ISS
- SLK (STE20 like kinase): involved in, IBA; IEA

Genes annotated directly: involved in, IEA (81):
TRAF3, STK26, TRAF1, ATF4, SIRT1, HNRNPKL, BCL10, NOD1, IKZF3, BID, BCL2L13, ATM, CARD9, APAF1, DLG5, TRAF2, TRAF5, NF2, BCL2L10, RSL1D1, ATG7, RIPK2, STAT1, BCL2L1, CASP18,
ALPK2, RASSF6, A0A8V0ZGA5, TARDBP, TOX3, GLTSCR2, AGTR2, RTKN, FADD, CD44, TJP1, CAAP1, DAPK1, LOC121107542, HNRNPK, RBM25, CARD8, TOMM70, HTT, CRADD, A0A8V0ZC85, TP53BP2, PHLPP1, LOC107049501, BCL6,
RIPK3, ACER2, TRIM24, MCL1, TNFAIP8L1, SPHK1, BAK1, CASP10, CFLAR, KHDRBS1, BOK, CASP1, LRP6, BCL2L14, TNFAIP8, A0A8V0ZDM1, HS1BP3, TNFAIP8L3, NLRC3, CARD11, BIRC2, PPP1R13B, BCL2L15, BCL2, STAT4,
CASP2, TRAF6, CASP8, CARD10, CARD19, PDCD5

Genes annotated directly: involved in, IBA (15):
ANP32B, A0A8V1ALD4, AGT, CUPIN1A, PINK1, TP73, ANP32E, CUPIN1B, TP53, HIP1R, USP42, CLU, JAK2, HIP1, MADD
